GO term: regulation of enamel mineralization
Species: Homo sapiens
Database: Gene Ontology annotations
Description: Any process that modulates the frequency, rate or extent of enamel mineralization, the deposition of calcium salts in tooth enamel.
Identifier: GO:0070173
Parent terms: is a regulation of tooth mineralization
Regulates: regulates enamel mineralization
Child terms with annotated genes: positive regulation of enamel mineralization (5)
Aspect: biological process
Evidence codes: TAS traceable author statement

Genes annotated directly (1):
- MMP20 (matrix metallopeptidase 20): involved in, TAS PMID:18434575

Further genes annotated to more specific terms (5):
AMTN, CFTR, ENAM, ODAPH, SLC4A2
